Organism: Mus musculus
Source: CellMarker 2.0
Tissue: Small intestinal crypt
Condition: normal

Marker genes (1):
- Lyz1 (lysozyme 1): experiment (PMID 34253926)

Cell type: Paneth cell, Small intestinal crypt
Cell Ontology: CL:0000510
Papers: An unsupervised method for physical cell interaction profiling of complex tissues. Nature methods 2021 (PMID 34253926)
